Organism: Caenorhabditis elegans
Source: WormBase development annotations

Genes expressed at this stage: WBPaper00040986 (56):
- cdc-5L (Cell division cycle 5-like protein)
- nhr-171 (Nuclear receptor domain-containing protein)
- mnm-2 (Zinc finger protein mnm-2)
- ttx-3 (LIM/homeobox protein ttx-3)
- C50F7.5 (Basic proline-rich protein)
- tbx-8 (T-box transcription factor tbx-8)
- R144.3 (C2H2-type domain-containing protein)
- lin-26 (Transcription factor lin-26)
- nhr-69 (Nuclear hormone receptor family member nhr-69)
- unc-130 (Forkhead box protein unc-130)
- ceh-16 (Homeobox protein engrailed-like ceh-16)
- pal-1 (Homeobox protein pal-1)
- rbm-26 (C3H1-type domain-containing protein;RRM domain-containing protein)
- nfyb-1 (Nuclear transcription factor Y subunit nfyb-1)
- die-1 (C2H2-type domain-containing protein)
- lsy-27 (Zinc finger protein lsy-27)
- fkh-4 (Forkhead box protein fkh-4)
- glp-1 (glp-1/Notch intracellular domain)
- ceh-41 (Homeobox domain-containing protein)
- madf-10 (MADF domain-containing protein)
- ama-1 (DNA-directed RNA polymerase II subunit RPB1)
- myrf-2 (Myelin regulatory factor homolog 2, N-terminal)
- pha-4 (Defective pharyngeal development protein 4)
- sdz-28 (BTB domain-containing protein)
- ges-1 (Gut esterase 1)
- eor-1 (C2H2-type domain-containing protein;Zinc finger protein)
- alr-1 (Homeobox ARX homolog alr-1)
- moe-3 (CCCH-type zinc finger protein moe-3)
- C25D7.10 (TPT domain-containing protein)
- ceh-43 (Homeobox domain-containing protein;Homeobox protein ceh-43)
- rad-54.L2 (Helicase ARIP4;Helicase ATP-binding domain-containing protein)
- ceh-6 (Homeobox protein ceh-6)
- egl-27 (Egg-laying defective protein 27;GATA-type domain-containing protein)
- gadr-1 (pseudo)
- nhr-23 (Nuclear hormone receptor family member nhr-23)
- pgp-3 (Multidrug resistance protein pgp-3)
- cnd-1 (Neurogenic differentiation factor 1)
- swsn-7 (ARID domain-containing protein;SWI/SNF chromatin remodeling complex subunit swsn-7)
- nhr-49 (NR LBD domain-containing protein;Nuclear hormone receptor family member nhr-49)
- dsl-1 (Delta-like protein dsl-1)
- saeg-2 (Suppressor of activated egl-4 protein 2)
- ceh-21 (Homeobox protein ceh-21)
- elt-6 (Transcription factor elt-6)
- cep-1 (Transcription factor cep-1)
- zip-8 (bZIP transcription factor 8)
- elt-1 (GATA-type domain-containing protein;Transcription factor elt-1)
- dhhc-10 (Palmitoyltransferase)
- tps-2 (Alpha,alpha-trehalose-phosphate synthase;Trehalose-6-phosphate phosphatase C-terminal domain-containing protein)
- egl-5 (Homeobox protein egl-5)
- nhr-25 (Nuclear hormone receptor family member nhr-25)
- sup-37 (C2H2-type domain-containing protein)
- F21D5.9 (C2H2-type domain-containing protein)
- nhr-68 (NR LBD domain-containing protein;Nuclear hormone receptor family member nhr-68)
- mab-5 (Homeobox protein mab-5)
- attf-4 (AT hook-containing protein attf-4)
- lin-39 (Homeobox protein lin-39)

Life stage: 507 min post first-cleavage Ce
The time period encompassing the 507th minute post first cleavage at 20 Centigrade with respect to Sulston's lineage tree.
Identifier: WBls:0000618
Parent terms: is a occurrent; is a C. elegans life stage occurring during 2-fold embryo; part of 2-fold embryo Ce
